# ATMIN (ATM interactor)

Organism: Homo sapiens
Source: ChEA3 tissue library, heart
Content: genes co-expressed with the factor in samples of this tissue

Co-expressed genes (300):
VPS4B, URI1, BAG5, SDAD1, ZBTB24, TSN, PHAX, PPIL4, XRN2, TOPORS, AGFG1, MTMR2, DBR1, YME1L1, NAA35, GMCL1, MRPL3, CWC22, TM9SF2, CNOT7, CCDC174, MAP3K7, PDCD2, UTP14C, RNF170,
TCP1, VCF1, TMEM39A, CLINT1, TLK1, PSMD1, ZC3H15, SSR1, DIMT1, RPAP3, ABRAXAS2, SLC30A6, ATG12, BRD7, TMEM184C, VANGL1, WIPF2, USP7, GGNBP2, GTF2H3, GFPT1, NKAPD1, DDX52, RBBP9, PIGM,
SCYL3, BLOC1S5, SNX24, FBXO45, ENAH, DDX20, PGBD1, SRP72, PLAA, KLHL9, WDR5B, TP53RK, RARS1, HMGXB4, ACTR8, NBN, ZNHIT6, CNOT9, PRPF40A, C5orf22, RBM7, UFM1, TMED8, AAGAB, DERL2,
EIF2B1, RCN2, AHCYL1, EXOSC3, USP14, WWC2, TLK2, ARMC1, EIF2S1, SPART, CYFIP1, PWWP2A, CSTF1, DYNC1I2, GPATCH11, BUB3, RARS2, PHAF1, C1GALT1, PPP2R5E, ALG2, FBXO22, ORMDL1, ELAC1, CACUL1,
PSMD5, LIN52, TENT4B, GSKIP, SLC71A1, DENND10, EIF5, TMBIM6, BBX, RAB11A, YIPF6, WDR43, SUDS3, KLHL20, GGPS1, ZFR, PHF20, ACP1, DCAF10, ABI1, CLTC, DDX31, GNAQ, PPP1R8, SRPK2,
CCNY, ZNF623, ATG5, PPP4R3A, ETF1, N4BP1, GGCX, ZNF281, TDG, TBPL1, ALG6, DCTN4, PRKCI, OGFOD1, SNX5, TMEM183A, TMX1, C6orf120, RMND1, ODR4, ZKSCAN5, NEDD1, MAN1A2, DCAF13, PSME3IP1,
UBE2D3, CNIH1, GNAI1, LARS1, WDR48, FBXO11, NUDCD2, PDCL, ASNSD1, TTC17, TAF1B, MTDH, BRCC3, KIAA0753, PRRC1, DERA, MESD, ANKRD49, LMAN1, OLA1, SUMO1, TMED10, GOLPH3L, FBXO33, PLRG1,
RP11-382A20.3, GOLGA7, SEC23IP, DENR, SEC24B, GTPBP4, COIL, ESF1, ZCCHC9, ERMARD, RPS6KC1, ARID4B, STT3A, PSMA4, ERP44, NKRF, EIF2AK1, BPNT2, SRPK1, MIS12, TIPIN, IFT52, PPP3CA, ZSCAN29, GOLT1B,
C1orf52, BAZ1B, RYK, LDAH, MED1, EXOSC9, NOL8, DNAJC2, AP3B1, CAAP1, NUFIP1, RTF1, MTMR1, ECD, TMED2, EXOC5, DHX8, ZFYVE9, ZBED4, LZTFL1, SLC35B4, PWP1, RNF216P1, VEZT, CENPP,
TTC3, TAF5, NOC3L, AASDH, GUF1, TMCO1, POLR3C, TRMT6, GPALPP1, ASTE1, SNX2, PALS1, RMP64, PUS3, CDC42, NIP7, METTL8, BRIX1, DDX55, ARF6, ZNF616, EXOC1, ARFIP1, ADH5, KRIT1,
UBE2R2, HARBI1, ARL6IP1, VAPA, AZI2, NEMF, COA7, CCDC6, POLR2D, MPZL1, C10orf88, CYB5B, COX15, EXOSC8, BAG4, GTPBP8, MEAF6, DDX18, SCFD1, ZNF195, ERI1, FAM120B, BFAR, TSR1, POGK,
CDYL, PTP4A1, ANAPC10, TSEN15, KCMF1, ZDHHC3, TRIM37, ANAPC7, AGGF1, TUBGCP4, HAUS6, WAPL, NGDN, METAP2, PAQR3, GMFB, RIOK1, MED7, EIF3H, LRRC8D, MTNAP1, E2F3, OXSR1, KMT5B, IARS1
